Gene list: TG(24:1(15Z)/18:2(9Z,12Z)/20:3n6)
Species: Homo sapiens
Database: Harmonizome dataset HMDB Metabolites of Enzymes
Link: http://www.hmdb.ca/metabolites/HMDB52161
Set type: metabolite
Association: protein-metabolite associations by manual literature curation
Measurement: association by literature curation

Genes (34):
CPT2, PNPLA3, LIPF, P4HB, CES1, APOA1, CETP, CD36, CPT1A, APOE, SLC27A1, MOGAT2, LIPG, MTTP, PNPLA4, PNLIP, MGLL, PNLIPRP1, APOA5, CEL, LPL, DGAT2, APOB, CPT1B, PLB1,
LIPA, PNLIPRP2, DGAT1, LIPC, APOA4, MOGAT1, MOGAT3, LIPE, APOC3
